ZNF491 (zinc finger protein 491)
Homo sapiens, ChEA3 tissue library, fibroblast

Content: genes co-expressed with the factor in samples of this tissue

Co-expressed genes (300):
CTAGE7P EIF4BP9 ZPLD1 RP4-673D20.6 THEMIS CYCSP35 MYADML FAM178B MYOM1 STK33P1 CDRT4 RPL21P120 NPY1R DOC2B LONRF2 ZSCAN4 GRHL2 IGHV3-33-2 RP11-148O7.2 RP11-463J7.3 USP9YP19 CTD-2206N4.4 CTD-2537L20.1 RP11-348M3.6 TAAR7P
CTD-2117L12.3 CTD-2144E22.11 MRPS18CP4 ATP5MGP5 SSX14P RP11-44I10.5 FAM218BP OR4K6P RP5-964H19.4 RP11-536C10.22 RP11-75N20.2 DEFB107B KRTAP3-4P RP11-191A15.1 MTND5P4 CYCTP NCSTNP1 RP11-280K24.6 HMHB1 RAB28P4 RP11-536C10.17 RP11-696N14.3 ZDHHC20P2 RP11-269M20.2 TBC1D3P3
RP11-80F22.16 PRY2 AC007322.1 PRY RP11-436P7.1 CTC-457E21.10 RP11-383B24.3 RP11-643N23.1 RP11-179H18.8 PRYP6 RP5-874C20.6 RBMY1A3P OR5BP1P HMGB3P16 DEFB107A CSF2RBP1 AC005033.6 MTCO1P54 RP11-20E23.1 RPS28P8 FAM25EP RP11-96C23.12 RP11-382A18.3 RP11-632K21.6 IGHVIII-76-1
OR11J5P NOS2P1 DPPA5P1 RP11-520H14.1 RP1-73A14.2 VN1R74P RP11-428I12.1 RPL23AP56 IGHV3-30-2 RP11-43A1.1 RP11-652G5.1 RP11-169D4.3 RP11-308N19.5 RP11-928F19.3 CTD-2593A12.2 IGHVIII-26-1 TRIM51DP RARRES2P6 AC144838.3 RP11-169K19.1 RP1-139D8.6 OR1E3 CD1A RP11-134L4.2 RP11-529P9.1
OR2U1P AC073091.2 WFDC9 AC092162.2 AC005794.1 IGHV3-63 TRBV5-7 OR4B2P FXYD6P2 RP11-588F10.1 GCNT1P4 RP11-336N8.1 IGHV3-79 OR52P1 PRAMEF29P H3P41 OR11G2 GAPDHP16 OR52K1 OR13D1 SOX5P1 CT476828.11 CT476828.22 DDX39AP1 NMNAT1P1
OR5H6 ZNF847P GJA8 LEUTX RP11-511P7.4 NLRP9P1 IFNA14 C3orf85 CDY15P RP11-211N8.6 TMEM202 RP11-517B11.6 RP11-68D16.1 CIMIP7 AGGF1P9 IGHVII-74-1 RNASE12 ANKRD62P1 NTF6B IGKV2D-19 RP11-204E4.4 VN1R7P TMEM207 RP11-676F20.2 SLC47A1P1
PRAMEF32P GIMAP3P PGAM1P13 RP11-10F11.2 LLPAC-136A2.1 OR5AP2 COX6B1P6 C1DP5 CYP2C44 LYZL4 OOSP1 RP11-40H19.1 RP1-69B13.2 FFAR3 VN2R10P RP11-547L9.1 LL0XNC01-220B11.1 COX6CP4 CTBP2P3 RP11-80F22.8 TMEM225 VN1R8P RP1-261G23.4 RPSAP22 AMMECR1LP1
VENTXP3 RP11-51I5.1 IGKV1OR1-1 OR2J1 XXBAC-BPGBPG34I8.1 RP11-690I21.3 AF241726.2 CTD-3105H18.5 OR5M14P PDE6H RP11-109G23.1 RP11-38J22.2 CXADRP2 E2F4P1 PRELID3BP1 FTH1P25 RP11-101E19.7 RBMY2XP CTD-2183H9.3 RP11-701B6.1 ATP5MGP7 SRIP3 TRIM64DP IGKV2-29 DEFB108B
RP11-136I13.2 LELP1 DYTN B3GALNT2P1 OR7E111P PCDHA14 PRMT5P1 PSMB11 CTD-2206N4.5 RP11-166N6.3 RP11-600G3.1 AC087499.7 RP11-223J15.2 RP4-717M23.2 AC010141.8 RP11-841C19.4 RP11-553L6.3 FAM197Y6 PPP3R2 RP11-183E9.2 RP13-492C18.2 HSF5 PEBP1P3 RBP3 RP11-296C13.1
USP9YP29 HMGN1P11 RP11-114H7.2 PHB1P1 PSMC1P6 RP4-576H24.2 DEFB108E VN1R70P FAM90A28P HIGD1AP12 RP11-163O19.10 AC093787.1 HMGB3P27 CTD-2535P7.2 MUC22 RP11-544M22.3 RBMY1D RNASEH1P2 RP11-432M8.6 BRK1P2 OR51B2 OR4A11P RP11-123M21.2 RP11-460B17.1 GRM3
PHKG1P4 SALL4P7 SIGLEC17P HNRNPRP2 RP11-231E6.3 CTD-2593A12.3 SPMIP7 TPI1P2 RP11-31H5.1 WFDC10A FRG2JP PAK5 LILRP2 SCGB1A1 KRTAP25-1 RP11-760D2.9 TTTY25P CTD-2535P7.1 CTC-523E23.10 KRT36 AC018696.1 OR8K1 TRIM49D1 RP11-643N23.2 GRAMD4P4
GYG1P3 GTF2IP22 RP11-528A10.1 OR8K4P DMRTC2 CTD-2089O24.2 RP11-598D12.2 RBMY1B ATP5MC1P7 MED15P7 OR7L1P CARS1P1 PYDC1 IGKV2-19 RP11-219H23.1 NPPA EIF5P2 TRIM51EP RP11-754I20.1 RP6-159A1.2 CH17-78J1.1 C12orf42 CCND3P1 PRYP4 RP1-274L7.3
